Organism: Caenorhabditis elegans
Source: Alliance of Genome Resources disease annotations
Evidence codes: IEA electronic annotation

Associated genes (5):
- mlc-4 (Myosin regulatory light chain): implicated via orthology, IEA based on MYL9 (Hsa)
- nmy-2 (Myosin-11): implicated via orthology, IEA based on MYH11 (Hsa)
- tmd-2 (Tropomodulin): implicated via orthology, IEA based on LMOD1 (Hsa), Lmod1 (Mmu)
- nmy-1 (Myosin-11): implicated via orthology, IEA based on MYH11 (Hsa), myh11a (Dre)
- gar-3 (Muscarinic acetylcholine receptor gar-3): implicated via orthology, IEA based on Chrm3 (Mmu)

Disease: megacystis-microcolon-intestinal hypoperistalsis syndrome
A syndrome that is characterized by marked dilatation of the bladder and microcolon and decreased intestinal peristalsis.
Identifier: DOID:0060610
Synonyms: Berdon syndrome; idiopathic intestinal pseudoobstruction; infantile visceral myopathy; megacystis-microcolon-intestinal hypoperistalsis syndrome, MMIH; megaduodenum and/or megacystis; MMIH
Parent terms: is a intestinal pseudo-obstruction; is a syndrome; is a Familial Visceral Myopathy; is a Multiple Abnormalities
